GO term: interleukin-2-mediated signaling pathway
Species: Xenopus tropicalis
Database: Gene Ontology annotations
Description: The series of molecular signals initiated by interleukin-2 binding to its receptor on the surface of a cell, and ending with the regulation of a downstream cellular process, e.g. transcription.
Identifier: GO:0038110
Synonyms: IL-2-mediated signaling pathway; interleukin-2-mediated signalling pathway
Parent terms: is a cytokine-mediated signaling pathway; part of cellular response to interleukin-2
Aspect: biological process
Evidence codes: IBA biological aspect of ancestor

Genes annotated directly (1):
- il2rb (interleukin 2 receptor subunit beta): involved in, IBA
